iron ion homeostasis (GO:0055072)
Caenorhabditis elegans, WormEnrichr library GO Biological Process AutoRIF Predicted zscore

Set type: genes predicted for the term from their co-expression with genes already linked to it

Genes (199):
mmad-1 mdh-2 ptr-14 ctsa-1.1 C31H5.6 mec-5 Y69H2.3 slc-36.2 gst-10 ptr-21 C26B9.5 T21C9.6 Y37A1A.2 pmp-4 dnpp-1 gcp-2.1 rcs-1 mfsd-8.2 mans-2 got-2.2 F41C3.2 pes-9 ZK470.2 tdo-2 K12H4.7
T16G12.1 tkt-1 cest-32 Y42G9A.3 ges-1 exc-15 R102.4 ugt-48 C34H4.2 Y12A6A.1 mth-1 zmp-4 gst-1 pgm-1 haf-4 ZC250.4 C06H5.6 slc-17.5 Y7A5A.1 F09B12.3 asb-2 acs-5 ZK1320.3 gcst-1 R09H10.5
cyp-33C9 T10H10.2 amt-4 pcp-3 cest-4 R193.2 gst-36 M28.10 glt-1 ugt-58 catp-7 Y54F10AM.8 F52G2.3 pcp-2 act-5 W04B5.3 clec-160 zip-3 hpd-1 clec-84 idhg-2 clec-186 ctsa-1.2 snf-3 ZK1055.7
F32B5.6 clec-57 C18B2.5 lbp-6 haf-9 rhr-1 H43E16.1 got-1.2 C40H1.8 ets-4 Y48E1B.8 cah-4 cnnm-2 cyp-37A1 B0303.11 ctsa-3.1 apy-1 nspg-6 R13D7.2 bgal-2 dhcr-24 gst-6 R07E3.1 Y43C5A.2 pgp-9
C23H3.2 clec-187 itx-1 lys-8 ugt-17 cah-5 cest-31 mxl-3 tps-2 pcp-1 AC3.5 C01B10.3 arrd-18 zipt-2.1 tyr-4 Y32F6A.5 tag-10 Y38F2AR.12 ipgm-1 gba-1 dsc-4 cth-2 vha-20 dhs-3 C05D12.3
T06E6.10 bas-1 ctsa-4.1 gly-8 clh-1 C29F3.7 kola-2 kola-5 F41E6.12 clec-265 hpo-34 klf-1 pho-1 unc-23 F53B3.6 ivns-1 nhr-85 gyg-1 clec-56 eppl-1 asp-5 alh-6 Y94H6A.10 hxk-2 aldo-1
Y54G2A.45 ctsa-2 ugt-21 sptl-2 C18B2.4 F54E2.1 acox-1.4 gst-26 F35C8.5 gst-27 F56F10.1 sdha-1 pgp-1 enol-1 fat-6 asp-3 gpd-2 nep-17 F55A11.6 R10H10.3 abt-4 oat-1 nspg-9 F47G3.1 hpo-6
arrd-14 K10D11.6 vha-12 pgk-1 math-20 fshr-1 pgp-3 mct-3 D1054.8 zig-11 spl-1 cpr-5 nspg-10 F58G6.7 cbl-1 scav-1 dod-19 mua-6 C12D12.1 tre-4 T10G3.3 nep-22 C05D2.8 F43D2.6
